# Lewy body

Organism: Sus scrofa
Source: Gene Ontology annotations
Aspect: cellular component
Evidence codes: IEA electronic annotation

Cytoplasmic, spherical inclusion commonly found in damaged neurons, and composed of abnormally phosphorylated, neurofilament proteins aggregated with ubiquitin and alpha-synuclein.

Genes annotated directly: located in, IEA (5):
ARIH1, LRRK2, NUB1, SNCA, WSB1

Further genes annotated to more specific terms (2):
ATF4 HERPUD1

Identifier: GO:0097413
Parent terms: is a inclusion body
Child terms with annotated genes: Lewy body core (2)
